Organism: Danio rerio
Source: Alliance of Genome Resources curated wild-type expression
Aspect: zebrafish anatomy

Genes expressed here (29):
- adamts14 (ADAM metallopeptidase with thrombospondin type 1 motif, 14): (Pharyngula:Prim-5, RNA in situ) PMID:32483144; (Hatching:Long-pec, RNA in situ) PMID:32483144; 1 more
- adamts16 (ADAM metallopeptidase with thrombospondin type 1 motif, 16): (Hatching:Long-pec, RNA in situ) PMID:29625437; (Larval:Protruding-mouth, RNA in situ) PMID:29625437; 1 more
- ccbe1 (collagen and calcium binding EGF domains 1): (Pharyngula:Prim-25, RNA in situ) PMID:19287381; (Hatching:Long-pec, RNA in situ) PMID:19287381
- cdkl5 (cyclin dependent kinase like 5): (Larval:Protruding-mouth, RNA in situ) PMID:34913468
- col12a1a (collagen, type XII, alpha 1a): (Pharyngula:Prim-5, immunohistochemistry) PMID:18983916; (Larval:Protruding-mouth, immunohistochemistry) PMID:18983916
- cxcl12a (C-X-C motif chemokine ligand 12a): (Pharyngula:Prim-15, RNA in situ) PMID:33330448; (Pharyngula:Prim-15, RNA in situ) PMID:26395281; 9 more
- cxcr4b (C-X-C motif chemokine receptor 4b): (Pharyngula:Prim-5, RNA in situ) PMID:27640326
- dag1 (dystroglycan 1): (Pharyngula:Prim-15, immunohistochemistry) PMID:18632251
- en1a (engrailed homeobox 1a): (Pharyngula:Prim-15, RNA in situ) PMID:27640326; (Pharyngula:Prim-5, RNA in situ) PMID:27640326
- en2a (engrailed homeobox 2a): (Pharyngula:Prim-5, RNA in situ) PMID:27640326; (Pharyngula:Prim-15, RNA in situ) PMID:27640326
- hmcn2 (hemicentin 2): (Pharyngula:Prim-5, immunohistochemistry) PMID:22771579
- hspb9l (heat shock protein, alpha-crystallin-related, b9-like): (Hatching:Long-pec, RNA in situ) PMID:18161059
- itgbl1 (integrin subunit beta like 1): (Hatching:Long-pec, RNA in situ) PMID:32483144
- lama4 (laminin subunit alpha 4): (Hatching:Long-pec, RNA in situ) PMID:21246659
- lamc1 (laminin subunit gamma 1): (Segmentation:26+ somites, RNA in situ) PMID:12070089
- lamc3 (laminin subunit gamma 3): (Pharyngula:Prim-5, immunohistochemistry) PMID:29417095; (Hatching:Long-pec, immunohistochemistry) PMID:29417095; 1 more
- lyve1b (lymphatic vessel endothelial hyaluronic receptor 1b): (Hatching:Long-pec, RNA in situ) PMID:31114004
- myl2a (myosin, light chain 2a, regulatory, cardiac, slow): (Larval:Protruding-mouth, RNA in situ) PMID:29738878
- notum2 (notum pectinacetylesterase 2): (Larval:Day 5, RNA in situ) PMID:23365253
- nphp3 (nephronophthisis 3): (Hatching:Long-pec, RNA in situ) PMID:35946311; (Larval:Day 4, RNA in situ) PMID:35946311; 2 more
- nuak1b (NUAK family, SNF1-like kinase, 1b): (Hatching:Long-pec, RNA in situ) PMID:32483144
- plce1 (phospholipase C, epsilon 1): (Hatching:Long-pec, RNA in situ) PMID:19332147; (Pharyngula:Prim-5, RNA in situ) PMID:19332147
- ptch2 (patched 2): (Pharyngula:Prim-5, RNA in situ) PMID:27640326; (Pharyngula:Prim-15, RNA in situ) PMID:27640326
- smyhc1 (slow myosin heavy chain 1): (Pharyngula:Prim-5, RNA in situ) PMID:27385009
- tln1 (talin 1): (Larval:Protruding-mouth, RNA in situ) PMID:26310270
- tncb (tenascin Cb): (Segmentation:26+ somites, immunohistochemistry) PMID:16110513; (Pharyngula:Prim-15, RNA in situ) PMID:16110513; 2 more
- uox (urate oxidase): (Hatching:Long-pec, RNA in situ) PMID:36553446; (Larval:Day 4, RNA in situ) PMID:36553446
- vegfc (vascular endothelial growth factor c): (Hatching:Long-pec, RNA in situ) PMID:32483144; (Pharyngula:Prim-25, RNA in situ) PMID:32483144
- wif1 (wnt inhibitory factor 1): (Hatching:Long-pec, RNA in situ) PMID:25268888

Structure: horizontal myoseptum
A connective tissue partition developing at the apex of the chevron-shaped myotome and separating dorsal (epaxial) and ventral (hypaxial) body wall muscle masses.
Identifier: ZFA:0000671
Synonyms: horizontal septum
Parent terms: is a myoseptum
